Organism: Homo sapiens
Source: Enrichr library Rare Diseases AutoRIF ARCHS4 Predictions
Set type: genes associated with a disease
Resource: https://amp.pharm.mssm.edu/geneshot/

Genes (200):
PRKCSH, ARAP1, ZYX, TGFB1, SLC15A3, PNPLA6, RXRA, IL13RA1, PBX2, TMEM127, HELZ2, ARHGEF2, PPARD, WDR1, MAPKAPK2, SLC4A2, ABCD1, KDM5C, PIM3, UNC93B1, CLPTM1, ATXN2L, OGFR, GNB2, RNF19B,
EHBP1L1, MYO9B, PGAP6, HS1BP3, MAP2K3, AP5B1, FBRS, MGAT1, UPF1, DLST, CSK, ZNF865, KIAA2013, PRKCD, REXO1, TMEM63B, ARHGEF11, LAMP1, TBC1D2B, XAB2, MOGS, ZDHHC5, CTSZ, TMBIM1, CSNK1G2,
STAT6, TFE3, GUCD1, PPP1R18, GRINA, ELF4, MAP3K11, EHD1, SDF4, ASGR2, DCAF15, ISY1-RAB43, GNAI2, INF2, EPOP, ABCC1, ELL, GRN, GATAD2A, KHNYN, STK40, CLCN7, SMG5, HLA-A, AKT1,
TMEM259, TCIRG1, DOT1L, BAG6, TNIP1, PLEKHM2, TNFRSF1A, MED15, RAB35, DNM2, RRBP1, SBNO2, TGOLN2, NINJ1, GRAMD1A, CAPZB, CHPF2, LMF2, BAX, IGF2R, PTPN1, PLEKHO2, AP5Z1, TLN1, RAPGEF1,
SLC38A10, PPP6R1, TICAM1, TNFRSF14, MGAT4B, ICAM1, AMDHD2, GAK, NOP9, ANAPC2, NOMO2, ZC3H12A, MMP14, ARFGAP1, TPD52L2, GANAB, CTSD, STXBP2, LRP10, TOM1, CMTR1, FURIN, MYH9, CCDC71, TRAPPC10,
RPS6KA1, NFKB1, MVP, SEC61A1, P4HB, SART1, IKBKG, NFKB2, SQOR, CEBPB, CTDSP1, USF2, NAGLU, TRAF1, SPHK1, EML3, APH1A, NECTIN2, TAOK2, MINK1, PHRF1, EFHD2, SRC, TYK2, NPLOC4,
ACIN1, PCNX3, RAB5C, AKT1S1, SEPTIN9, CRTC2, TMEM214, UBE2Z, TRIP10, SNX9, SZRD1, NUCB1, VASP, PACSIN2, BCL3, CHMP4B, PARP10, ANXA11, U2AF2, RHOG, PLXND1, CARM1, SLC39A7, ATP13A1, SURF4,
FLII, FCGRT, TRIM25, PTBP1, CTSA, SH3BP1, ERF, MAN2B1, ENG, SLC12A4, INPPL1, ILRUN, TAP1, GNS, CERS2, DHX38, LASP1, RELB, TNFRSF1B, SUPT6H, KLF16, GAA, SLC16A3, TM9SF4, WDR81

Gene list: Gestational trophoblastic tumor
